Curated Gene Ontology annotations of one organism
Evidence codes: ISS sequence or structural similarity

dUTP diphosphatase activity (molecular function, GO:0004170)
- OPG046 (Deoxyuridine 5'-triphosphate nucleotidohydrolase): enables, ISS

mRNA 5'-triphosphate monophosphatase activity (molecular function, GO:0140818)
- CMLV104 (mRNA-capping enzyme catalytic subunit): enables, ISS

poly(A) RNA polymerase activity (molecular function, GO:1990817)
- OPG063 (Poly(A) polymerase catalytic subunit): enables, ISS

extracellular region (cellular component, GO:0005576)
- OPG019 (Growth factor): located in, ISS

host cell cytoplasm (cellular component, GO:0030430)
- OPG088 (Glutaredoxin-2): located in, ISS

host cell endosome (cellular component, GO:0044174)
- OPG056 (Protein OPG056): located in, ISS

virion membrane (cellular component, GO:0055036)
- OPG155 (Envelope protein OPG155): located in, ISS
- OPG056: located in, ISS

Organism: Camelpox virus M-96
